# Witteveen-Kolk syndrome

Organism: Caenorhabditis elegans
Source: Alliance of Genome Resources disease annotations
Evidence codes: IEA electronic annotation

An autosomal dominant intellectual developmental disorder characterized by distinctive facial features, microcephaly, short stature, and mildly impaired intellectual development with delayed cognitive and motor development and subtle anomalies on MRI-brain imaging that has material basis in heterozygous mutation in the SIN3A gene on chromosome 15q24.

Associated genes (1):
- sin-3 (Paired amphipathic helix protein sin-3): implicated via orthology, IEA based on SIN3A (Hsa)

Identifier: DOID:0070803
Synonyms: SIN3A-RELATED DISORDERS; WITKOS
Parent terms: is a autosomal dominant intellectual developmental disorder
